Glutathione disulfide
Homo sapiens, Probes & Drugs

Targets (17):
- FBXO3 (F-box protein 3): biochemical pActivity 5.7
- FFP: biochemical pActivity 4.18
- GSR (glutathione-disulfide reductase): other, substrate, inhibitor; drug target
- GSTA1 (glutathione S-transferase alpha 1): activator
- GSTA2 (glutathione S-transferase alpha 2): activator
- GSTM1 (glutathione S-transferase mu 1): activator
- GSTM2 (glutathione S-transferase mu 2): activator
- GSTM3 (glutathione S-transferase mu 3): activator
- GSTM4 (glutathione S-transferase mu 4): activator
- GSTM5 (glutathione S-transferase mu 5): activator
- GSTP1 (glutathione S-transferase pi 1): activator
- GSTT1 (glutathione S-transferase theta 1): activator
- GSTT2 (glutathione S-transferase theta 2 (gene/pseudogene)): activator
- GSTT2B (glutathione S-transferase theta 2B): activator
- HPGDS (hematopoietic prostaglandin D synthase): activator
- MAPT (microtubule associated protein tau): biochemical pActivity 4.53
- MGST1 (microsomal glutathione S-transferase 1): activator
